Set: ANTIOXIDANT
Species: Homo sapiens
Database: Harmonizome dataset DGIdb Drug Targets 2026
Description: A substance that opposes oxidation or inhibits reactions brought about by dioxygen or peroxides. In European countries, E-numbers for permitted antioxidant food additives are from E 300 to E 324. (Chemical Entities of Biological Interest Ontology, CHEBI_22586)
Link: https://dgidb.org/results?searchType=drug&searchTerms=ANTIOXIDANT
Set type: drug
Association: protein-drug associations by data aggregation and curation
Measurement: association by data aggregation

Genes (21):
- PDHX (pyruvate dehydrogenase complex component X)
- ACO1 (aconitase 1)
- THRSP (thyroid hormone responsive)
- MDH2 (malate dehydrogenase 2)
- HMOX2 (heme oxygenase 2)
- UCP2 (uncoupling protein 2)
- GCLC (glutamate-cysteine ligase catalytic subunit)
- GCLM (glutamate-cysteine ligase modifier subunit)
- PRDX1 (peroxiredoxin 1)
- PRKAB1 (protein kinase AMP-activated non-catalytic subunit beta 1)
- DIABLO (diablo IAP-binding mitochondrial protein)
- TP73 (tumor protein p73)
- SOD2 (superoxide dismutase 2)
- PTPRC (protein tyrosine phosphatase receptor type C)
- MGMT (O-6-methylguanine-DNA methyltransferase)
- DDIT3 (DNA damage inducible transcript 3)
- PLAU (plasminogen activator, urokinase)
- TGFB1 (transforming growth factor beta 1)
- BIRC5 (baculoviral IAP repeat containing 5)
- BDNF (brain derived neurotrophic factor)
- VDR (vitamin D receptor)
